Organism: Bos taurus
Source: Gene Ontology annotations
Aspect: molecular function
Evidence codes: IBA biological aspect of ancestor; IEA electronic annotation

Genes annotated directly (2):
- GCNT1 (glucosaminyl (N-acetyl) transferase 1): enables, IBA; IEA
- GCNT3 (glucosaminyl (N-acetyl) transferase 3, mucin type): enables, IEA

GO term: beta-1,3-galactosyl-O-glycosyl-glycoprotein beta-1,6-N-acetylglucosaminyltransferase activity
Catalysis of the reaction: UDP-N-acetyl-D-glucosamine + beta-D-galactosyl-(1->3)-N-acetyl-D-galactosaminyl-R = UDP + beta-D-galactosyl-(1->3)-[N-acetyl-beta-D-glucosaminyl-(1->6)]-N-acetyl-D-galactosaminyl-R. This reaction is the addition of N-acetyl-alpha-D-glucosamine to the core 1 structure of O-glycans forming core 2.
Identifier: GO:0003829
Parent terms: is a acetylglucosaminyltransferase activity; is a catalytic activity, acting on a glycoprotein
